Organism: Gallus gallus
Source: Gene Ontology annotations
Aspect: biological process
Evidence codes: IEA electronic annotation

Genes annotated directly (2):
- SCRIB: involved in, IEA
- CRTAM (cytotoxic and regulatory T-cell molecule): involved in, IEA

GO term: establishment of T cell polarity
The directed orientation of T cell signaling molecules and associated membrane rafts towards a chemokine gradient or a contact point with antigen presenting cell.
Identifier: GO:0001768
Synonyms: establishment of T lymphocyte polarity; establishment of T-cell polarity; establishment of T-lymphocyte polarity; T cell polarization; T lymphocyte polarization; T-cell polarization
Parent terms: is a establishment of lymphocyte polarity; part of T cell activation
